# sodium:phosphate symporter activity (GO:0005436)

Organism: Danio rerio
Source: FishEnrichr library GO Molecular Function 2018
Set type: genes annotated to a Gene Ontology molecular function

Genes (9):
- slc20a1a (solute carrier family 20 member 1a)
- slc20a2 (solute carrier family 20 member 2)
- slc34a1a (solute carrier family 34 member 1a)
- slc17a7b (solute carrier family 17 member 7b)
- slc17a7a (solute carrier family 17 member 7a)
- slc34a2b (solute carrier family 34 member 2b)
- slc34a2a (solute carrier family 34 member 2a)
- slc34a1b (solute carrier family 34 member 1b)
- slc20a1b (solute carrier family 20 member 1b)
